positive regulation of angiogenesis
Homo sapiens, miEAA, miRPathDB GO Biological process mature

microRNAs (43):
hsa-miR-106a-5p hsa-miR-107 hsa-miR-124-3p hsa-miR-125a-5p hsa-miR-125b-5p hsa-miR-126-3p hsa-miR-128-3p hsa-miR-132-3p hsa-miR-133b hsa-miR-138-5p hsa-miR-140-5p hsa-miR-145-5p hsa-miR-152-3p hsa-miR-155-5p hsa-miR-17-3p hsa-miR-181a-5p hsa-miR-184 hsa-miR-199a-3p hsa-miR-199a-5p hsa-miR-200b-3p hsa-miR-200c-3p hsa-miR-203a-3p hsa-miR-204-5p hsa-miR-21-5p hsa-miR-218-5p
hsa-miR-22-3p hsa-miR-223-3p hsa-miR-26a-5p hsa-miR-296-5p hsa-miR-29a-3p hsa-miR-29b-3p hsa-miR-30a-3p hsa-miR-33a-5p hsa-miR-34a-5p hsa-miR-429 hsa-miR-4418 hsa-miR-509-3-5p hsa-miR-509-5p hsa-miR-543 hsa-miR-6132 hsa-miR-6836-5p hsa-miR-892b hsa-miR-9-5p
